Gene set: GOBP_POSITIVE_REGULATION_OF_PROTEOLYSIS
Species: Mus musculus
Database: MSigDB 2026.2.Mm, GO biological process
Description: positive regulation of proteolysis
Exact source: GO:0045862

Members (81):
- Ep300 (E1A binding protein p300)
- Fuz (fuzzy planar cell polarity protein)
- Cntn2 (contactin 2)
- Bag2 (BCL2-associated athanogene 2)
- Snx9 (sorting nexin 9)
- Grn (granulin)
- S100a10 (S100 calcium binding protein A10 (calpactin))
- Spon1 (spondin 1, (f-spondin) extracellular matrix protein)
- Myh9 (myosin, heavy polypeptide 9, non-muscle)
- Vsir (V-set immunoregulatory receptor)
- Sufu (SUFU negative regulator of hedgehog signaling)
- Btrc (beta-transducin repeat containing protein)
- Rcn3 (reticulocalbin 3, EF-hand calcium binding domain)
- F12 (coagulation factor XII (Hageman factor))
- Oga (O-GlcNAcase)
- Gsn (gelsolin)
- Fbxw11 (F-box and WD-40 domain protein 11)
- Psenen (presenilin enhancer gamma secretase subunit)
- App (amyloid beta precursor protein)
- Rhbdd1 (rhomboid domain containing 1)
- Cfl1 (cofilin 1, non-muscle)
- Sfrp2 (secreted frizzled-related protein 2)
- Nrdc (nardilysin convertase)
- Il1b (interleukin 1 beta)
- Clec3b (C-type lectin domain family 3, member b)
- Bak1 (BCL2-antagonist/killer 1)
- Akirin2 (akirin 2)
- Ogt (O-linked N-acetylglucosamine (GlcNAc) transferase (UDP-N-acetylglucosamine:polypeptide-N-acetylglucosaminyl transferase))
- Tnfrsf1b (tumor necrosis factor receptor superfamily, member 1b)
- Cd46 (CD46 antigen, complement regulatory protein)
- Anxa2 (annexin A2)
- Angptl8 (angiopoietin-like 8)
- Cln6 (ceroid-lipofuscinosis, neuronal 6)
- Prss22 (serine protease 22)
- Tnp1 (transition protein 1)
- Fgfr4 (fibroblast growth factor receptor 4)
- Bad (BCL2-associated agonist of cell death)
- Tnf (tumor necrosis factor)
- Src (src proto-oncogene, non-receptor tyrosine kinase)
- Rgma (repulsive guidance molecule family member A)
- Ccbe1 (collagen and calcium binding EGF domains 1)
- Meltf (melanotransferrin)
- Mmp14 (matrix metallopeptidase 14 (membrane-inserted))
- Stub1 (STIP1 homology and U-Box containing protein 1)
- Adam9 (ADAM metallopeptidase domain 9)
- Gpld1 (glycosylphosphatidylinositol specific phospholipase D1)
- Pacsin3 (protein kinase C and casein kinase substrate in neurons 3)
- Hdac2 (histone deacetylase 2)
- Apoe (apolipoprotein E)
- Nlrc4 (NLR family, CARD domain containing 4)
- Hpn (hepsin)
- Cyfip2 (cytoplasmic FMR1 interacting protein 2)
- Antxr1 (anthrax toxin receptor 1)
- Adam8 (a disintegrin and metallopeptidase domain 8)
- Casp8 (caspase 8)
- Snx33 (sorting nexin 33)
- Eno1 (enolase 1, alpha non-neuron)
- Hspa8 (heat shock protein family A (Hsp70) member 8)
- Adra2a (adrenergic receptor, alpha 2a)
- Ctnnd1 (catenin delta 1)
- Nkd2 (naked cuticle 2)
- Perp (PERP, TP53 apoptosis effector)
- Astl (astacin like metalloendopeptidase)
- Mbl2 (mannose-binding lectin (protein C) 2)
- Capn3 (calpain 3)
- Prelid1 (PRELI domain containing 1)
- Hpse (heparanase)
- Sh3d19 (SH3 domain protein D19)
- Plgrkt (plasminogen receptor, C-terminal lysine transmembrane protein)
- Ist1 (IST1 factor associated with ESCRT-III)
- Trim32 (tripartite motif-containing 32)
- Timm17a (translocase of inner mitochondrial membrane 17a)
- Fadd (Fas associated via death domain)
- Aurkaip1 (aurora kinase A interacting protein 1)
- Tnp2 (transition protein 2)
- Ifng (interferon gamma)
- Gsk3b (glycogen synthase kinase 3 beta)
- Tank (TRAF family member-associated Nf-kappa B activator)
- Asph (aspartate-beta-hydroxylase)
- Plk1 (polo like kinase 1)
- Tbc1d10a (TBC1 domain family, member 10a)
